microRNA set: positive regulation of nitrogen compound metabolic process (GO:0051173)
Species: Homo sapiens
Database: miEAA, GO Annotations indirect mature

microRNAs (19):
hsa-miR-125b-5p, hsa-miR-29b-3p, hsa-miR-24-3p, hsa-miR-15a-5p, hsa-miR-19a-3p, hsa-miR-125a-5p, hsa-miR-181a-5p, hsa-miR-203a-3p, hsa-miR-187-3p, hsa-miR-26b-5p, hsa-miR-17-5p, hsa-miR-16-5p, hsa-miR-15b-5p, hsa-miR-452-5p, hsa-miR-143-3p, hsa-miR-409-3p, hsa-miR-27a-3p, hsa-miR-130a-3p, hsa-miR-34a-5p
